Gene list: TG(22:0/18:3(9Z,12Z,15Z)/20:5(5Z,8Z,11Z,14Z,17Z))
Species: Homo sapiens
Database: Harmonizome dataset HMDB Metabolites of Enzymes
Link: http://www.hmdb.ca/metabolites/HMDB46852
Set type: metabolite
Association: protein-metabolite associations by manual literature curation
Measurement: association by literature curation

Genes (34):
APOA1, APOA4, APOA5, APOB, APOC3, APOE, CD36, CEL, CES1, CETP, CPT1A, CPT1B, CPT2, DGAT1, DGAT2, LIPA, LIPC, LIPE, LIPF, LIPG, LPL, MGLL, MOGAT1, MOGAT2, MOGAT3,
MTTP, P4HB, PLB1, PNLIP, PNLIPRP1, PNLIPRP2, PNPLA3, PNPLA4, SLC27A1
